Regulator (lncRNA or gene): LINC00320 (long independently transcribed non-coding RNA 320)
Species: Homo sapiens
Database: LncTarD

Negatively regulated targets (1):
- CTNNB1 (catenin beta 1): Malignant glioma, interact with protein, cell proliferation(-);WNT/beta-catenin signaling pathway(-); PMID 30503496
